# Adenocarcinoma in Situ

Organism: Homo sapiens
Source: DisGeNET, all sources
Class: Neoplastic Process

Score 0.1 to 0.3 (1):
EGFR

Score below 0.1, mostly text-mined (54):
- CDKN2A (cyclin dependent kinase inhibitor 2A)
- H3P10 (H3 histone pseudogene 10)
- AR (androgen receptor)
- TP63 (tumor protein p63)
- CD274 (CD274 molecule)
- IS1 (Adolescent idiopathic scoliosis)
- NKX2-1 (NK2 homeobox 1)
- ACP3 (acid phosphatase 3)
- ALK (ALK receptor tyrosine kinase)
- STS (steroid sulfatase)
- CAV1 (caveolin 1)
- CYP1A1 (cytochrome P450 family 1 subfamily A member 1)
- DPYD (dihydropyrimidine dehydrogenase)
- ELAVL2 (ELAV like RNA binding protein 2)
- ERBB2 (erb-b2 receptor tyrosine kinase 2)
- SFN (stratifin)
- GPER1 (G protein-coupled estrogen receptor 1)
- HSPA5 (heat shock protein family A (Hsp70) member 5)
- KRAS (KRas proto-oncogene, GTPase)
- KRT7 (keratin 7)
- MKI67 (marker of proliferation Ki-67)
- MUC6 (mucin 6, oligomeric mucus/gel-forming (gene/pseudogene))
- NCAM1 (neural cell adhesion molecule 1)
- REG3A (regenerating family member 3 alpha)
- PBX1 (PBX homeobox 1)
- PTEN (phosphatase and tensin homolog)
- SFRP2 (secreted frizzled related protein 2)
- TP53 (tumor protein p53)
- TTF1 (transcription termination factor 1)
- XBP1 (X-box binding protein 1)
- MIA (MIA SH3 domain containing)
- ASAP2 (ArfGAP with SH3 domain, ankyrin repeat and PH domain 2)
- USP8 (ubiquitin specific peptidase 8)
- NDRG1 (N-myc downstream regulated 1)
- PRMT5 (protein arginine methyltransferase 5)
- MRPS30 (mitochondrial ribosomal protein S30)
- PAPOLA (poly(A) polymerase alpha)
- PDAP1 (PDGFA associated protein 1)
- TUSC2 (tumor suppressor 2, mitochondrial calcium regulator)
- ATF6 (activating transcription factor 6)
- SEC14L2 (SEC14 like lipid binding 2)
- SMUG1 (single-strand-selective monofunctional uracil-DNA glycosylase 1)
- DKK3 (dickkopf Wnt signaling pathway inhibitor 3)
- EML4 (EMAP like 4)
- PYCARD (PYD and CARD domain containing)
- ASAP1 (ArfGAP with SH3 domain, ankyrin repeat and PH domain 1)
- MTPAP (mitochondrial poly(A) polymerase)
- PDXP (pyridoxal phosphatase)
- MIB1 (MIB E3 ubiquitin protein ligase 1)
- SOX17 (SRY-box transcription factor 17)
- OCIAD2 (OCIA domain containing 2)
- SAMD14 (sterile alpha motif domain containing 14)
- MIR183 (microRNA 183)
- MIR451A (microRNA 451a)

UMLS: C0334276
